Cebpz (CCAAT/enhancer binding protein zeta)
Mus musculus, TFLink, small-scale evidence

Targets (1):
- Hspa1b (heat shock protein family A (Hsp70) member 1B): inferred by curator [TRRUST]; PMID 17251428, 29087512
